Organism: Homo sapiens
Source: miEAA, NPInter mature

microRNAs (7):
- hsa-miR-103a-2-5p
- hsa-miR-195-3p
- hsa-miR-216a-3p
- hsa-miR-3681-3p
- hsa-miR-376c-3p
- hsa-miR-4770
- hsa-miR-615-3p

microRNA set: KDM1A
